Organism: Homo sapiens
Source: PathWhiz, Enrichment Map gene sets

Genes (20):
F8 F9 F13B F10 F2 F3 F5 FGG KLKB1 COL1A1 F12 PLAT F11 FGB VKORC1 F13A1 PLG F7 GGCX FGA

Pathway: Acenocoumarol Action Pathway
Identifier: PW000312
